TTT Hsp90 cochaperone complex
Macaca mulatta, Gene Ontology annotations

A Hsp90 cochaperone complex acting as an adapter between Hps90 and its substrates, members of the PIKK kinase family.

Identifier: GO:0110078
Synonyms: Tel2-Tti1-Tti2; TELO2-TTI1-TTI2; Triple T complex; TTT complex
Parent terms: is a protein-containing complex
Aspect: cellular component
Evidence codes: IBA biological aspect of ancestor; IEA electronic annotation

Genes annotated directly (4):
- POFUT3 (protein O-fucosyltransferase 3): part of, IBA; IEA
- TELO2 (telomere maintenance 2): part of, IEA
- TTI1 (TELO2 interacting protein 1): part of, IEA
- TTI2 (TELO2 interacting protein 2): part of, IEA
